microRNA set: release of sequestered calcium ion into cytosol
Species: Mus musculus
Database: miEAA, miRPathDB GO Biological process mature

microRNAs (2):
mmu-miR-211-5p, mmu-miR-16-5p
